Cardiomyocyte Heart Mouse
Mus musculus, Enrichr library CellMarker 2024

Set type: marker genes of a cell type
Resource: http://bio-bigdata.hrbmu.edu.cn/CellMarker/

Genes (19):
- Actc1 (actin, alpha, cardiac muscle 1)
- Actn2 (actinin alpha 2)
- Alcam (activated leukocyte cell adhesion molecule)
- Atp2a2 (ATPase, Ca++ transporting, cardiac muscle, slow twitch 2)
- Cav3 (caveolin 3)
- Fabp3 (fatty acid binding protein 3, muscle and heart)
- Gja1 (gap junction protein, alpha 1)
- Gja5 (gap junction protein, alpha 5)
- Hand2 (heart and neural crest derivatives expressed 2)
- Mb (myoglobin)
- Myh6 (myosin, heavy polypeptide 6, cardiac muscle, alpha)
- Myl3 (myosin, light polypeptide 3)
- Nppa (natriuretic peptide type A)
- Ryr2 (ryanodine receptor 2, cardiac)
- Scn5a (sodium channel, voltage-gated, type V, alpha)
- Tnnc1 (troponin C, cardiac/slow skeletal)
- Tnni3 (troponin I, cardiac 3)
- Tnnt2 (troponin T2, cardiac)
- Ttn (titin)
